GO term: glycerol-3-phosphate shuttle
Species: Sus scrofa
Database: Gene Ontology annotations
Description: The process of transferring reducing equivalents from NADH in the cytosol into the mitochondria via glycerol-3-phosphate. Cytosolic glycerol-3-phosphate dehydrogenase uses NADH to convert dihydroxyacetone phosphate (DHAP) to glycerol-3-phosphate (G3P) in the cytosol; G3P then diffuses into the mitochondria where mitochondrial glycerol-3-phosphate dehydrogenase uses FAD to convert G3P back to DHAP; the electrons on the reduced FADH2 are then available for use in the electron transport chain, and DHAP returns to the cytosol to complete the cycle.
Identifier: GO:0006127
Synonyms: glycerol phosphate shuttle; glycerophosphate shuttle
Parent terms: is a NAD+ metabolic process
Aspect: biological process
Evidence codes: IBA biological aspect of ancestor; IEA electronic annotation

Genes annotated directly (1):
- GPD2 (glycerol-3-phosphate dehydrogenase 2): involved in, IBA; IEA
